TRIB3 human kinase ARCHS4 coexpression
Homo sapiens, Enrichr library ARCHS4 Kinases Coexp

Set type: genes whose expression correlates most with the named gene across public RNA-seq samples
Resource: http://amp.pharm.mssm.edu/archs4

Genes (299):
AARS1, ABCC3, ACSL3, ACTN4, ADAM15, ADM2, ADRM1, AEN, AGRN, AHCY, AHSG, AJUBA, AKT1S1, ALDH18A1, ALDOA, AP1S1, ARF1, ARFGAP1, ARHGAP23, ARHGEF2, ASNS, ATAD3A, ATF4, ATXN2L, B4GALT2,
BAG6, BCAR1, BCAR3, BCL2L1, BOP1, BSG, C11orf24, CALR, CANX, CARS1, CBX4, CDC37, CDC42EP1, CDT1, CEBPG, CENPB, CEP170B, CERS2, CHAC1, CHPF, CLUH, CNOT12, COASY, COL7A1, COPA,
COPG1, CTNNA1, CUL7, CYC1, DAPK3, DDB1, DDIT3, DDIT4, DHCR7, DUSP14, DUSP9, DVL1, EDC4, EEF2, EIF1, EIF3B, EIF3C, EIF4EBP1, EIF4G1, EIF4H, EIF6, ELK1, ELMO3, EMD, ENTR1,
EPHA2, EPHB4, EPRS1, EPS8L2, ERF, ESYT1, FGFR4, FGFRL1, FKBP10, FLII, FLNB, FOXK2, FOXQ1, FSTL3, G6PD, GADD45A, GANAB, GARS1, GCN1, GDF15, GIPC1, GJB3, GJD3, GOLGA5, GOT1,
GPT2, GTPBP2, H1-0, HDGF, HDLBP, HGS, HKDC1, HM13, HMGXB3, HSF1, HSPA5, HSPA9, HYOU1, IARS1, IFRD2, IGFBP1, INTS1, IPO4, IRAK1, IRF2BP1, ISL2, ISOC2, ITGA3, ITGB4, ITPR3,
JUP, KCTD15, KDELR2, KDM5C, KLF16, KRT80, LAD1, LAMA5, LAMB3, LMNB2, LONP1, LRP5, LRRC59, LSR, LTAP1, LURAP1L, MAFK, MAL2, MARS1, MAZ, MET, MGAT4B, MICALL1, MLST8, MOGS,
MRPL49, MRPS2, MTHFD1L, MTHFD2, MVD, MYBBP1A, MYO1C, NACC1, NELFB, NFE2L1, NFKBIL1, NHSL3, NIBAN2, NME2, NOC2L, NOMO1, NOMO2, NOP14, NTSR1, OSMR, P4HB, PCK2, PCNX3, PCSK9, PCYT2,
PDIA4, PDIA6, PES1, PHGDH, PIEZO1, PIK3R2, PKM, PKP3, PLCD3, PLEC, PLOD1, PLOD3, PLXNB2, POFUT1, POLRMT, POR, PPIB, PPP1R14B, PPP1R15A, PROSER2, PRPF19, PRRC2A, PSAT1, PSMD2, PSMD3,
PTBP1, PVR, PYCR1, PYGB, RAB35, RAD23B, RBCK1, RBM42, REEP4, RHBDF1, RHOD, RIPK4, RNF187, RNF40, RNH1, RP11-958N24.1, RPL8, RPN1, RRBP1, RUSF1, SACK1G, SACK1H, SAPCD2, SARS1, SCAF1,
SCARB1, SCRIB, SCYL1, SDF4, SEC16A, SEC61A1, SEMA4B, SENP3, SEPHS2, SESN2, SHB, SHMT2, SLC1A5, SLC25A1, SLC25A10, SLC2A4RG, SLC35B2, SLC38A2, SLC39A14, SLC39A7, SLC4A2, SLC52A2, SLC6A9, SLC7A1, SLC7A11,
SLC7A5, SMARCD2, SMG5, SMPD4, SND1, SPR, SQSTM1, SREBF1, SREBF2, SRXN1, STC2, STT3A, SURF4, TARS1, TCEA1, TINAGL1, TM9SF4, TMED2, TMED7-TICAM2, TMED9, TMEM214, TMEM250, TNFRSF10B, TNFRSF12A, TOMM40,
TOR4A, TPD52L2, TRAF7, TRAP1, TRIM28, TRMT61A, TRNP1, TUFM, U2AF2, UBE2M, UBL4A, VARS1, WDR45B, XPOT, YARS1, YIF1A, YKT6, ZDHHC5, ZNF282, ZNF512B, ZNF598, ZNF768, ZNF777, ZNF787
